Gene list: HP_PROLONGED_QTC_INTERVAL
Species: Homo sapiens
Database: MSigDB 2026.2.Hs, Human Phenotype Ontology
Description: Prolonged QTc interval. A longer than normal interval (corrected for heart rate) between the Q and T waves in the heart's cycle. Prolonged QTc can cause premature action potentials during late phase depolarizations thereby leading to ventricular arrhythmias and ventricular fibrillations. [PMID:24097136]
Exact source: HP:0005184

Members (30):
MECP2, CALM3, CALM1, FBN1, TANGO2, SNTA1, ALG10B, KCNH2, TECRL, KCNJ5, KCNE2, LTBP2, FLNC, KCNA5, KCNJ2, NRAP, TNNI3K, ALPK3, SVIL, GYS1, KCNE1, TAFAZZIN, CALM2, ADAMTS17, AKAP9,
CACNA1C, HCN4, ADAMTS10, KCNQ1, SCN5A
